Transcription factor: PRRX1 (paired related homeobox 1)
Species: Homo sapiens
Database: ChEA3 tissue library, skin
Content: genes co-expressed with the factor in samples of this tissue

Co-expressed genes (299):
LRRC15, PDGFRB, MMP2, MXRA5, ANGPTL2, OLFML2B, JCAD, RAB23, VSTM4, COL6A3, ANTXR1, CCN4, LRRC32, CYBRD1, GASK1B, TGFB3, NFIX, FZD1, ADAMTS2, HGSNAT, TMEM119, VCAN, HTRA1, LRP1, ISLR,
ADAM12, COL6A1, IBSP, COLEC12, CMKLR1, DAB2, TIMP2, ABI3BP, LTBP1, AEBP1, IL1R1, FBN1, MFAP4, MAN1A1, LAMA4, TDO2, NID1, PAM, COL8A2, SPOCK1, SHISAL1, WIPF1, RP11-312P21.2, BACE1, CDH11,
LTBP2, CCDC80, SLIT3, NAV1, PARVA, COL6A2, CD248, ZCCHC24, COL15A1, SLAMF8, PCDHGB7, IQSEC1, ZHX3, COL12A1, NHSL2, ADGRA2, SH3PXD2B, PLXDC1, TNS1, LHFPL2, C1S, HSD3B7, BGN, PCOLCE, SNX9,
FBLN2, PDGFRA, CTHRC1, GLI3, CLMP, GUCY1A2, LAMA2, PCDHGC4, COL5A2, KANK2, NRP1, COL1A2, ANPEP, ZCCHC14, GUCY1A1, MXRA8, COL3A1, ZNF521, THBS2, DDR2, IGSF10, COL14A1, ENPEP, POSTN, TTC28,
GDNF, GEM, SERPING1, RSPO3, VSIG4, SDC2, JAK1, TRAM2, RP11-648L3.1, PMP22, PLPP3, PALM2AKAP2, MICAL2, CREB3L1, TEAD1, ENG, MYADM, CTSO, MMP11, GIT2, PDGFRL, VIM, PLXND1, EMILIN2, RAB3IL1,
GREM2, CTSB, CYS1, TPM4, SSC5D, VASN, SPON1, NBL1, CREB3L2, C3AR1, C1R, COL5A1, EDNRA, TBC1D2B, ADORA3, ARHGAP21, FMNL3, STS, HTRA3, CTSK, FNDC3B, KCNK2, PRKG1, NFIC, ACVRL1,
FBXL7, MXRA7, FAM180A, LOX, SNX29, EMILIN1, PDZRN3, MAP4K4, RASA3, PEAK1, CSF1, OR1J4, MS4A14, SYNJ2, RFTN1, LPAR1, FBLN5, MME, KDELR2, ARCN1, TWIST2, C1QTNF5, SETD7, DCN, CNIH3,
HIC1, TNS2, GUCY1B1, ACE, TRIOBP, CYP7B1, KIRREL1, FOLR2, PLXDC2, AMPH, MRC2, RCN3, ITGB1P1, ARHGEF6, CYB5R3, ADAMTS5, TRGV8, EXT1, RCN1, SRPX, COL1A1, CRTC3, LOXL1, DPT, S100A4,
NFATC4, HIVEP2, MAP1A, EVC, TNFSF12, TGOLN2, ACKR4, CACNA1C, ATP2B4, RCAN2, GPR68, ADAMTS12, ITGBL1, SNAI2, RSU1, FIBIN, ABHD2, SULF1, PLBD2, SGCD, CD93, PARD3B, FAT4, MOXD1, BMPR2,
SEC24D, ASAP1, PLXNA4, FMOD, ZEB1, CXCL12, TMEM47, RGL1, CXXC5, MRGPRF, ITGB5, AIF1, DENND5A, TSHZ3, ZMIZ1, ADGRE5, SPARC, DOCK10, FN1, AIM2, KCTD12, IGFBP4, C6orf89, SVEP1, FAP,
PCDHGC3, THY1, HSPB6, KIAA1549L, F8A1, AC090094.1, LAMC1, SEPTIN11, GREM1, NID2, ELK3, PODN, CD68, FBLN1, MEDAG, ANO6, PCDHGB5, RECK, VGLL3, MINAR1, ARHGAP35, TIMP3, RGMB, PATL1, RP11-174C7.3,
ELFN1, CCND1, PACS1, DPP4, B3GNT9, ESYT2, ADAM33, MAN2B2, ANXA6, TYROBP, SFRP4, FCGR1CP, SPON2, CCDC92, ECM2, SKI, ITGA11, SH3BP5, SEMA5A, EFEMP2, FBLN7, CERCAM, CSF1R, NOTCH2
